Organism: Drosophila melanogaster
Source: Gene Ontology annotations
Aspect: molecular function
Evidence codes: EXP inferred from experiment

Genes annotated directly (1):
- Agxt (Alanine-glyoxylate aminotransferase): enables, EXP PMID:12220660

GO term: L-serine:glyoxylate transaminase activity
Catalysis of the reaction: L-serine + glyoxylate = 3-hydroxypyruvate + glycine.
Identifier: GO:0050281
Synonyms: L-serine-glyoxylate transaminase activity; serine--glyoxylate aminotransferase activity
Parent terms: is a amino acid transaminase activity
